Gene list: LINC00973
Species: Homo sapiens
Database: Enrichr library lncHUB lncRNA Co-Expression
Set type: genes whose expression correlates most with the named gene across public RNA-seq samples
Resource: https://amp.pharm.mssm.edu/lnchub/

Genes (100):
ACOT9, ADAM19, ADAM8, AIM2, ANXA2, ARL14EPL, ARPC1A, ARPC1B, ASPH, AXL, BCAR3, BEAN1, BMAL2, C10orf55, CALU, CAPN2, CATSPER1, CCDC71L, CCL13, CD109, CD274, CDA, CDCP1, CKLF, CKLF-CMTM1,
CLCF1, CLEC4A, CSF2, CSPG4, DCBLD1, DCBLD2, DNTTIP1, DPP9, DPY19L1, DPYD, ELK3, EREG, ERRFI1, FAM3C, FCGR2A, FGF5, FHOD1, FN1, FOSL1, HMGA1, HMGA2, HS3ST3A1, IL11, ITGA2, ITGA3,
IZUMO3, LGALS1, LIF, LIMK1, MDFIC, MET, MILR1, MSANTD3, NT5E, NTSR1, P2RY6, PDCD1LG2, PHC2, PHLDA2, PLAU, PLAUR, PLEC, PLIN3, PMAIP1, PPP1R18, PXN, RALB, RGS17, RIPK2, S100A10,
S100A6, SEMA3A, SEMA7A, SERPINE1, SFR1, SH3BGRL3, SH3KBP1, SLC16A3, SLC20A1, SMCO2, SMURF2, SPRED3, SRPX, SRPX2, STK17A, TBC1D21, TBXT, TMEM158, TNFRSF12A, VEGFC, VGLL2, WFDC10B, WFDC3, XAGE1A, XAGE1B
